# SEC11A

Organism: Homo sapiens
Source: miEAA, miRTarBase mature

microRNAs (5):
hsa-let-7b-5p, hsa-miR-124-3p, hsa-miR-16-5p, hsa-miR-30a-5p, hsa-miR-484
